PMC10244172-41375 2023 1885 MOESM1 ESM.pdf-1-PBK PBK
Homo sapiens, Enrichr library Rummagene kinases

Study: PMC10244172
Set type: gene sets mined from supplementary tables of open-access papers
Resource: https://rummagene.com/

Genes (15):
TOP2A, TYMS, UHRF1, SPAG5, TPX2, SMC2, SIRPA, RRM2, SKA3, POLQ, PTPN7, UBE2C, PLK4, UBE2T, TOX
